Pathway: Maple Syrup Urine Disease
Species: Mus musculus
Database: PathWhiz, Enrichment Map gene sets
Identifier: PW000064
Note: members projected from human orthologs

Genes (28):
Dbt, Acaa2, Bcat1, Auh, Mccc2, Hmgcl, Oxct1, Aox1, Ivd, Hsd17b10, Bckdhb, Aldh2, Bckdha, Acadsb, Mccc1, Acadm, Echs1, Acads, Hibch, Acat1, Hmgcs2, Pccb, Aldh6a1, Abat, Pcca,
Acad8, Hibadh, Dld
